OC 316
Homo sapiens, Enrichr library DepMap CRISPR GeneDependency CellLines 2023

Set type: genes whose CRISPR knockout reduces the fitness of a cancer cell line
Resource: https://depmap.org/

Genes (432):
UFM1, MXRA7, YWHAG, NSUN4, ACTR5, MIOS, ZNF638, OXSM, AARS2, SEC23A, AQP7, HNRNPF, BRAT1, ARID1B, CNOT7, RCOR2, MOGS, MRE11, RPUSD4, MRPL46, COMMD3, ACACA, SREK1, MGAT1, ZNF143,
MLX, SLC7A5, MCMBP, NDUFA6, TWF1, ATG9A, ZFR, TEAD1, CSDE1, RBM10, EMC4, LEMD2, TIPARP, CRYBA1, DDX1, SCAF4, POLE3, WDR73, ANKRD52, OLFML3, TP53BP2, DHX35, KCTD10, MBTD1, CNTNAP3B,
NDUFAF3, MRPL13, SPAG5, SLMAP, MRPL15, TACC3, UBE2G2, NACC1, RNF168, LAMTOR4, MRPL20, CTDNEP1, TAF6L, UBIAD1, SCNM1, GPATCH1, MRPL48, NXT1, ITGAV, SMG8, AP1G2, SCG5, DNLZ, TRMT6, OR6C6,
POLG2, ERBB2, PEF1, ZBTB7A, SEC23IP, ITGB1, APC, QRSL1, H3-4, PDS5A, RICTOR, BRMS1, EXTL2, XRCC1, COMMD10, TRNAU1AP, COMMD5, CUL2, CAND1, NCOA4, AMBRA1, SAP130, TEDC2, FAF2, COMTD1,
UQCRB, MBTPS2, ZEB1, DCP2, ZNRD2, KRABD5, TSLIG3C, UBA6, PARS2, OST4, CENPP, PRORP, BSN, BAP1, MEN1, FASN, IMMT, TSC22D2, DLST, RNF40, TAF13, HSPA14, TMEM41B, PRDM10, BOLA3,
SDHAF2, CPOX, ANKRD49, ERBB3, TLN1, DDA1, PDCL3, PAX8, PHF12, ACSL3, PTAR1, TMEM208, EIF5B, WRN, MRPL40, MRPL17, UBA5, AUP1, MRPL22, PDZK1, ALG8, PHACTR4, WARS2, DCAKD, DPM1,
RABL2A, UQCRQ, PPA2, MRPL12, FAM222B, HSPA4, CCDC22, ADAT3, RRAGA, PPP6R3, STRIP1, HJV, PYURF, OR5AU1, PKN2, EP300, MRPS18B, STEEP1, CNOT9, HMGN1, NFRKB, PALB2, MRPS25, WASHC5, OR4K13,
RCC1L, RARS2, PRKCI, LARS2, NCKAP1, PXN, XRCC2, ENO1, RPIA, LIAS, EIF3K, AXIN1, CNOT11, NUP58, SINHCAF, PNKP, MIMS1, MRPL18, GGNBP2, STT3A, DIS3L, PIK3R4, ATP5ME, KMT2A, ENSA,
XRCC4, C1D, MRPL44, VPS16, SLC3A2, SKIC3, ELOF1, HSD17B10, MRPL14, PARD3, HARS2, SLC25A33, VPS52, KPNA7, RSRC2, ALG6, ZC3H13, DPY30, ARPC2, PRKRIP1, NDUFS2, TRIM61, MRPS2, DERL2, CHTF8,
FBLIM1, TWNK, DNAJC21, SNX14, SAFB, ABHD17A, REV1, FBXO11, ZFX, MRPL2, TLCD1, ZFP36L1, CRLF3, DPH6, ARMC10, DROSHA, ADRM1, INPP5K, TAF5L, RNF181, SRA1, HSP90AB1, RGL4, COIL, PTK2,
BAZ1B, ARHGEF7, MYO1H, EED, LENG8, HEATR6, ARHGAP29, METTL1, NRDC, MORC2, MEAF6, RANBP1, PDCD5, SBK1, PRPF39, RBM15, DICER1, CHKA, CCDC93, OR4K15, ANKRD11, PSMG1, RBM18, ZZZ3, WASHC3,
YIPF3, ALDOC, NDUFA8, EZH2, BRD2, WDR59, MT2A, MANF, VPS39, OR10V1, FLCN, UBE2S, WASHC2C, LRRC37B, TRIR, GANAB, PDCD6IP, MRPS6, POLR3D, PSD4, FOSL1, LSM12, HNRNPR, GFM1, THAP5,
CREBBP, DDN, SLC25A5, SREBF1, TCERG1, GATB, C17orf58, NGF, MICOS10, PITRM1, VPS26A, PARD6B, AVPR1A, MTMR4, SLC7A1, PCNP, RNASEH2C, YTHDF2, RTN3, CDH2, MRPL16, ELMO2, FOXO3B, SP1, MRPL58,
MRPL30, ARMC6, SPCS1, ODR4, STIP1, MRPL3, RAB10, EEF1E1, TRAPPC13, TRMT10C, KDM5C, MPRIP, GZMH, CD2BP2, BRCA2, BCL10, UQCR11, SGCE, SLC29A2, AURKAIP1, PTCD1, IPPK, CORO6, COA3, COXFA4,
UAP1, CITED4, ZRANB2, TOMM70, KIFBP, HAPLN2, HUS1, MYADM, OR4C46, SLC39A10, ZNHIT1, FADD, COG4, LENG1, UFL1, UCHL5, DRAP1, MRPL24, BLM, UNC119, SETDB1, MRPS18C, TEN1, ACBD4, TUBE1,
CCDC6, POLG, NDUFB4, TDP2, MRPL23, KMT2D, KMT5B, SPTSSA, PROCA1, EARS2, CDC42SE1, INS, MED24, MTCH2, NPHS1, SLC25A26, SLC33A1, MRPL28, NDUFAF7, FPGS, ATP5MC1, TPRKB, HECTD1, CACYBP, RELA,
CCDC137, EDC4, KDM8, GMNN, SSR2, MRPS28, MKRN1, TMX2, DOLK, C2orf68, ABHD11, NDE1, RAB7A, MIPEP, CDC25A, PDK2, HEXIM1, MYRF, LARP1, CARD10, SLC25A10, GLUL, DOT1L, SOWAHC, AHCYL1,
NUTM2A, CARM1, SUZ12, GJA3, MRPS9, AASDHPPT, YPEL1
